GW795493X
Homo sapiens, Probes & Drugs

Targets (11):
- DDR1 (discoidin domain receptor tyrosine kinase 1): inhibitor; biochemical pActivity 6.39
- DDR2 (discoidin domain receptor tyrosine kinase 2): inhibitor; biochemical pActivity 6.17
- EPHA7 (EPH receptor A7): inhibitor; biochemical pActivity 5.65
- EPHB6 (EPH receptor B6): inhibitor; biochemical pActivity 5.87
- FLT1 (fms related receptor tyrosine kinase 1): biochemical pActivity 8.15
- FLT3 (fms related receptor tyrosine kinase 3): inhibitor; biochemical pActivity 6.64
- FLT4 (fms related receptor tyrosine kinase 4): inhibitor; biochemical pActivity 7.46
- KDR (kinase insert domain receptor): biochemical pActivity 8.15
- RET (ret proto-oncogene): inhibitor; biochemical pActivity 7.67
- RIPK1 (receptor interacting serine/threonine kinase 1): cellular pActivity 7.7
- TEK (TEK receptor tyrosine kinase): biochemical pActivity 7.99
